Organism: Drosophila melanogaster
Source: Alliance of Genome Resources curated wild-type expression

Genes expressed here (1):
- grn (grain): (wandering third instar larval stage, RNA in situ) PMID:11044401

Further genes annotated to more specific terms (5):
ato, cato, Gr28b, sens, smid

Structure: mesothoracic femur
Segment of the mesothoracic leg. Proximally, it articulates with the trochanter and distally with the tibia. In the posterior compartment many of the bristles are missing, including the very large bristles (zone of no bristles, ZNB).
Identifier: FBbt:00004689
Synonyms: T2 femur
Parent terms: is a femur; part of mesothoracic leg
Child terms with annotated genes: mesothoracic femoral chordotonal organ (5)
